GOCC_TYPE_III_INTERMEDIATE_FILAMENT
Mus musculus, MSigDB 2026.2.Mm, GO cellular component

type III intermediate filament

Exact source: GO:0045098

Members (5):
- Des (desmin)
- Vim (vimentin)
- Upp2 (uridine phosphorylase 2)
- Prph (peripherin)
- Vmac (vimentin-type intermediate filament associated coiled-coil protein)
